Set: semimembranosus
Species: Homo sapiens
Database: Harmonizome dataset TISSUES Text-mining Tissue Protein Expression Evidence Scores
Description: A large muscle of the inner part and back of the thigh that arises by a thick tendon from the back part of the tuberosity of the ischium, is inserted into the medial condyle of the tibia, and acts to flex the leg and rotate it medially and to extend the thigh. (BRENDA Tissue and Enzyme Source Ontology, BTO_0003177)
Set type: tissue
Association: protein-tissue associations from automated text-mining of biomedical literature
Measurement: association by text-mining

Genes (128):
CAST, PRKAG3, CS, TNNT2, MB, GH1, CAPN2, MSTN, ATP6V1C2, LCORL, ZFPM1, PTPN21, TUBA8, UBL5, MYOT, TTN, MYH6, WDR83, CPEB4, SCD, COX6A1, NEB, FTO, MYF6, GPANK1,
PIGM, MYBPC1, ENO3, CTSF, CTSB, IGF1, CAPN3, ERC1, MYOG, ELOVL2, TPM2, MSLNL, CTSH, RYR1, MYOD1, MEP1B, PYGB, PYGL, PYGM, HADH, PID1, KCNIP4, NFYB, MYF5, PFKM,
REXO2, CTSS, HAP1, DNAJB6, SLC25A4, CTSZ, BCAT1, DHPS, BCAT2, CXXC5, IDH2, MMP28, TPM3, TMOD4, CTSL, MYH1, TRIB3, ADIPOR1, FABP3, CHKB, KIN, PAX7, FFAR2, IGFBP3, DLK1,
MYL3, CA3, MGAM, ELOVL6, FASN, ADRB1, USP9X, EIF5A, SLC25A20, MYH7, CSN1S1, HAT1, NCR3, INS, SDHA, MLC1, PGAM2, DIO3, LSS, MTM1, MYRF, PPARGC1B, SLC16A7, DNAH8, ADRB2,
SREBF1, PPIF, STAB2, DGAT1, EXT1, BDKRB1, CSTB, FGR, A1BG, TXNL4B, CST7, PHF1, FADS2, SLC16A4, HADHA, PIK3C2A, BDKRB2, SLC16A3, PLIN2, ACHE, CASK, PTH1R, ADIPOR2, PPARGC1A, DMD,
OGDH, ADRB3, CPE
